# Schuurs-Hoeijmakers syndrome

Organism: Drosophila melanogaster
Source: Alliance of Genome Resources disease annotations
Evidence codes: IEA electronic annotation

An autosomal dominant intellectual developmental disorder that has material basis in an autosomal dominant mutation of the PACS1 gene on chromosome 11q13.1-q13.2.

Associated genes (1):
- KrT95D (Krueppel target at 95D): implicated via orthology, IEA based on PACS1 (Hsa)

Identifier: DOID:0070047
Synonyms: autosomal dominant intellectual developmental disorder 17; autosomal dominant mental retardation 17; MRD17; PACS1-RELATED CONDITION; SHMS
Parent terms: is a autosomal dominant intellectual developmental disorder; is a syndrome
